Organism: Homo sapiens
Source: DSigDB
Evidence: kinase inhibitor profiling, Roche panel

Targets (2):
- CDC7 (cell division cycle 7): Ki 0.794328 nM
- MAP4K4 (mitogen-activated protein kinase kinase kinase kinase 4): Ki 3.16228 nM

Compound: Kinome_328
